Organism: Rattus norvegicus
Source: Gene Ontology annotations
Aspect: biological process
Evidence codes: ISO sequence orthology

Genes annotated directly (1):
- Gsc (goosecoid homeobox): involved in, ISO

GO term: neural crest cell fate specification
The process in which a cell becomes capable of differentiating autonomously into a neural crest cell in an environment that is neutral with respect to the developmental pathway; upon specification, the cell fate can be reversed.
Identifier: GO:0014036
Parent terms: is a stem cell fate specification; part of neural crest cell fate commitment
